Organism: Homo sapiens
Source: Orphanet rare diseases and associated genes

Associated genes (4):
- CRLF1 (cytokine receptor like factor 1): disease-causing germline mutation(s), PMID:27976805
- NOS1 (nitric oxide synthase 1): disease-causing germline mutation(s), PMID:25479138
- HLA-DQA1 (major histocompatibility complex, class II, DQ alpha 1): major susceptibility factor, PMID:24997987
- HLA-DQB1 (major histocompatibility complex, class II, DQ beta 1): major susceptibility factor, PMID:24997987

Disease: Idiopathic achalasia
Idiopathic achalasia (IA) is a primary esophageal motor disorder characterized by loss of esophageal peristalsis and insufficient lower esophageal sphincter (LES) relaxation in response to deglutition.
Identifier: ORPHA:930
Parent terms: is a Rare gastroesophageal disease
